tRNA acetylation
Xenopus tropicalis, Gene Ontology annotations

The modification of tRNA structure by addition of an acetyl group to tRNA. An acetyl group is CH3CO-, derived from acetic [ethanoic] acid.

Identifier: GO:0051391
Parent terms: is a tRNA modification; is a RNA acetylation
Aspect: biological process
Evidence codes: IBA biological aspect of ancestor; IEA electronic annotation

Genes annotated directly (1):
- nat10 (N-acetyltransferase 10 (GCN5-related)): acts upstream of or within, IEA | involved in, IBA
